Set: 2-oxoglutarate metabolic process
Species: Homo sapiens
Database: Harmonizome dataset GO Biological Process Annotations 2023
Description: The chemical reactions and pathways involving oxoglutarate, the dianion of 2-oxoglutaric acid. It is a key constituent of the TCA cycle and a key intermediate in amino-acid metabolism. (Gene Ontology, GO_0006103)
Link: http://amigo.geneontology.org/amigo/term/GO_0006103
Set type: biological process
Association: gene-biological process associations from curated gene annotations
Measurement: association by literature curation

Genes (15):
AADAT, ADHFE1, D2HGDH, DLST, GOT1, GOT2, GPT2, IDH1, IDH2, KGD4, L2HGDH, OGDH, OGDHL, PHYH, TAT
